Set: CtBP complex
Species: Homo sapiens
Database: Harmonizome dataset CORUM Protein Complexes
Link: http://mips.helmholtz-muenchen.de/genre/proj/corum/complexdetails.html?id=642
Set type: protein complex
Association: protein-protein complex associations from curated complexes
Measurement: association by literature curation

Genes (17):
- CBX4 (chromobox 4)
- CDYL (chromodomain Y like)
- CTBP1 (C-terminal binding protein 1)
- CTBP2 (C-terminal binding protein 2)
- EHMT1 (euchromatic histone lysine methyltransferase 1)
- EHMT2 (euchromatic histone lysine methyltransferase 2)
- HDAC1 (histone deacetylase 1)
- HDAC2 (histone deacetylase 2)
- KDM1A (lysine demethylase 1A)
- LCOR (ligand dependent nuclear receptor corepressor)
- RCOR1 (REST corepressor 1)
- RCOR3 (REST corepressor 3)
- RREB1 (ras responsive element binding protein 1)
- ZEB1 (zinc finger E-box binding homeobox 1)
- ZEB2 (zinc finger E-box binding homeobox 2)
- ZNF217 (zinc finger protein 217)
- ZNF516 (zinc finger protein 516)
